Organism: Homo sapiens
Source: miEAA, GO Annotations indirect mature

microRNAs (13):
hsa-miR-6751-3p hsa-miR-16-5p hsa-miR-124-3p hsa-miR-449b-3p hsa-miR-326 hsa-miR-3155a hsa-miR-1199-5p hsa-miR-484 hsa-miR-3155b hsa-miR-320a-3p hsa-miR-4738-3p hsa-miR-6807-5p hsa-miR-133a-3p

microRNA set: vitamin-K-epoxide reductase (warfarin-insensitive) activity (GO:0047058)
